Ganglioside GM1 (d18:0/18:0)
Homo sapiens, Harmonizome dataset HMDB Metabolites of Enzymes

Link: http://www.hmdb.ca/metabolites/HMDB11878
Set type: metabolite
Association: protein-metabolite associations by manual literature curation
Measurement: association by literature curation

Genes (43):
CD1D, PIGO, PIGY, GBA2, PIGL, GBGT1, PIGA, B3GALT4, PIGG, PIGH, ST3GAL5, PIGB, PIGS, B3GALT5, NPC2, NEU3, PIGN, PIGF, GLTPD2, PLEKHA8P1, PIGK, ST8SIA1, PIGM, CD1E, PIGX,
PIGV, PIGP, LBP, GPAA1, PIGT, PLEKHA8, PIGC, PIGQ, GM2A, CD1C, PIGW, B3GNT5, CD1B, CD1A, GLTP, CPTP, PIGZ, PIGU
